SNAI3 (snail family transcriptional repressor 3)
Homo sapiens, ChEA3 tissue library, upper GI

Content: genes co-expressed with the factor in samples of this tissue

Co-expressed genes (300):
MSMP, PABPC1L2B, RP11-548K12.12, RPS24P12, IZUMO3, RHO, RP11-61D1.3, RFPL4AP6, NF1P11, CIR1P2, RP11-359I18.1, AC115617.2, UBE2V2P3, OR10G6, OR10H3, IL22, KISS1R, AMD1P2, OR4A43P, RP3-510O8.3, CTA-125H2.3, C5orf52, RP11-58A17.2, RP11-126O22.4, TUBB8P9,
OR2X1P, DEFB119, RPL7P55, PAGE3, AP000445.1, HSPD1P21, ZNF92P2, ARHGAP42P3, ZNF479, HSD3B2, SH2D4B, BRD7P6, RPL6P9, HAUS6P2, RP3-416J7.1, PSMC1P12, RP11-49I11.3, RPL12P22, CCDC54, RP11-528A10.2, AC090283.3, NF1P4, RP11-98P2.1, RP11-192B18.1, OR4A7P,
FADS2B, GPR149, PPATP2, RP11-126O22.2, RP5-849L7.1, CFTRP3, LL22NC03-88E1.18, LSM6P2, OR2H4P, ZSCAN5C, TCHHL1, MIA-RAB4B, ERAS, CA5AP1, RPS24P6, NPM1P10, OR5AC4P, KIF4CP, CALR4P, RP11-33E15.1, ARSH, RP11-546B8.6, RP11-493E3.1, PRELID3BP1, PHB1P15,
RPL6P12, ABCC12, TCP11X1, RP11-389C8.1, RP11-304C16.3, LRRC37A14P, OCM, SATL1, TOPORSLP, FCRL4, RBMX2P2, ZNF726, TMEM225, FRMD7, RP11-420K14.6, BRD7P1, BOLA3P4, RPL6P21, PKMP1, RPSAP2, ADORA1, KRT18P22, SLC28A1, KLRF2, OR7E91P,
AGXT2, GABRG1, NME8, TRIM53AP, RP11-548K12.13, RP13-638C3.6, RPL7P52, SCN4A, ZAN, SPINK2, OACYLP, RPL3P12, FTH1P11, PFN1P1, XXBAC-B562F10.11, AC005041.11, GNMT, RP11-204C16.4, TGM4, DYNC1I2P1, DLEU7, ADCY8, RP11-367E12.4, AKR1C5P, SEPHS1P4,
XPOTP1, SLC9A3, ZBTB12BP, RP11-759L5.2, MTND1P3, ATP5MC2P4, SLC25A38P1, KRASP1, IGHV3-52, RP11-125H8.1, ARL5AP4, GRPEL2P2, ELK2AP, CICP19, RP11-5A11.2, CTB-158E9.2, UBE2Q2P10, COTL1P2, CTD-2355J17.2, AC087762.1, KB-1592A4.16, RP13-210D15.8, RPL21P24, RP11-510P12.1, FXYD4,
CTD-2372A4.1, RP11-93I21.2, IGLC7, OR1AA1P, RPL5P8, OR10J4, ATP5F1EP1, TGFBR3L, DUXB, MTND5P31, CLEC19A, GZMA, AC005176.3, CPA2, RP11-903H12.5, RP11-30L15.4, SLC9B1P2, TUBBP2, FSCN2, BNIP5, PSMB7P1, RBBP4P1, ATP5PDP1, IGHV4-28, KIR3DL1,
KCNU1, RPS3AP3, CAB39P1, IFNG, BATF2, GYG1P3, WBP1LP2, TOMM22P4, RP11-402P6.9, ADAM1A, CH17-184J24.1, FAM217A, LAIR2, RP11-203L2.3, KLRF1, ANGPTL7, AC021106.1, KCNB2, RP11-257K9.8, RP11-31K23.1, AF241726.2, CD300C, RP11-747H12.1, AC018880.1, PGAM4P1,
DHFRP1, AC006014.7, OR2M5, TMX2P1, TNFRSF8, SLCO6A1, DNAJA1P1, CDH22, PEBP1P3, COX4I1P2, OR10A7, RP11-584P21.4, RP11-114F3.5, AC069063.2, TPMTP1, TAP1, SLC6A3, IL23A, SAPCD2P4, GPRASP3P1, NANOGP6, MYRIP, CLK3P2, KRT86, ADGRA1,
AFTPH, RP11-274B21.12, UTS2, RPL21P133, AP001425.14, RP11-277P12.6, IGHVII-44-2, CD79B, DRAM1, HSP90B3P, OVCH1, RP1-91J24.1, AC010975.2, AC012358.4, RPL7P25, DHX40P1, RP11-795A2.3, RP5-837I24.1, TCEAL4P1, PNPLA3, RP1-215K18.4, RP11-583F2.6, CTD-2192J16.20, KCNQ1, CICP22,
HNRNPA1P12, HMGB3P17, NLRP2B, OR56B1, TMBIM7P, RP4-701O16.5, RP11-293I14.2, RPS29P13, PSAPL1, ST13P14, SLC60A1, EGF, RP11-384D10.1, OR5P1P, AC092106.1, NOMO3, BECN1, IGFL3, FA2H, AC018712.2, RAB43, PDE4DIPP4, AKR1C3, RP11-91J3.1, RP11-321L2.3,
EIF3FP1, PTGDR, SPDYE2B, AC006539.2, OR7E13P, HSPD1P9, SLC25A14P1, HSD3BP1, SLCO4A1, LINC03124, CNOT6LP1, C8orf44-SGK3, GABARAPL1, RNASE11, CLCNKA, FCRL3, HNRNPRP2, LGALS9B, GPX2, ITGA2B, IGSF11, REP15, PSCA, RP5-837O21.8, RP11-755J8.1
